Gene list: Latent Autoimmune Diabetes in Adults
Species: Homo sapiens
Database: Enrichr library DisGeNET
Set type: genes associated with a disease
Resource: https://www.disgenet.org

Genes (15):
FABP5, PDE4B, TCF7L2, SOX13, IL6, IFNG, CTLA4, GAD2, HLA-DOA, HNF4A, LINC01193, GAD1, PTPN22, SUMO4, FOXP3
